Organism: Sus scrofa
Source: Gene Ontology annotations
Aspect: biological process
Evidence codes: IBA biological aspect of ancestor; IEA electronic annotation

Genes annotated directly (4):
- PDPN (podoplanin): involved in, IBA; IEA
- F11R (F11 receptor): involved in, IEA
- EMILIN2 (elastin microfibril interfacer 2): involved in, IBA; IEA
- MMRN1 (multimerin 1): involved in, IBA; IEA

GO term: positive regulation of platelet aggregation
Any process that activates or increases the frequency, rate or extent of platelet aggregation. Platelet aggregation is the adhesion of one platelet to one or more other platelets via adhesion molecules.
Identifier: GO:1901731
Synonyms: positive regulation of blood platelet aggregation; up regulation of blood platelet aggregation; up regulation of platelet aggregation; up-regulation of blood platelet aggregation; up-regulation of platelet aggregation; upregulation of blood platelet aggregation
Parent terms: is a positive regulation of homotypic cell-cell adhesion; is a regulation of platelet aggregation
Regulates: positively regulates platelet aggregation
